# regulation of pseudohyphal growth

Organism: Candidozyma auris
Source: Gene Ontology annotations
Aspect: biological process
Evidence codes: IMP mutant phenotype

Any process that modulates the frequency, rate or extent of pseudohyphal growth.

Genes annotated directly (2):
- UME6: acts upstream of or within, IMP PMID:39297645
- HGC1 (cyclin): acts upstream of or within, IMP PMID:39297645

Identifier: GO:2000220
Parent terms: is a regulation of cell growth; is a regulation of growth of unicellular organism as a thread of attached cells
Regulates: regulates pseudohyphal growth
